Organism: Danio rerio
Source: Gene Ontology annotations
Aspect: molecular function
Evidence codes: IBA biological aspect of ancestor; IEA electronic annotation; ISS sequence or structural similarity

Genes annotated directly (1):
- casd1 (CAS1 domain sialic acid O acetyltransferase 1): enables, IEA; ISS; IBA

GO term: N-acetylneuraminate 9-O-acetyltransferase activity
Catalysis of the reaction: CMP-N-acetyl-beta-neuraminate + acetyl-CoA = CMP-N-acetyl-9-O-acetyl-beta-neuraminate + CoA.
Identifier: GO:0047186
Synonyms: N-acetylneuraminate 7-O(or 9-O)-acetyltransferase activity
Parent terms: is a O-acetyltransferase activity
